microRNA set: face development (GO:0060324)
Species: Mus musculus
Database: miEAA, GO Annotations indirect mature

microRNAs (79):
- mmu-miR-26a-5p
- mmu-miR-669m-3p
- mmu-miR-212-5p
- mmu-miR-378a-3p
- mmu-miR-1a-3p
- mmu-miR-146a-5p
- mmu-miR-338-5p
- mmu-miR-410-3p
- mmu-miR-344e-3p
- mmu-miR-329-3p
- mmu-miR-2183
- mmu-miR-297b-3p
- mmu-miR-467f
- mmu-miR-3093-5p
- mmu-miR-466n-3p
- mmu-miR-742-3p
- mmu-miR-412-3p
- mmu-miR-149-5p
- mmu-miR-15a-5p
- mmu-miR-344d-3p
- mmu-miR-495-3p
- mmu-miR-1958
- mmu-miR-9-5p
- mmu-miR-466f-3p
- mmu-miR-466e-3p
- mmu-miR-5116
- mmu-miR-30d-5p
- mmu-miR-297a-5p
- mmu-miR-30a-5p
- mmu-miR-1983
- mmu-miR-677-5p
- mmu-miR-466d-3p
- mmu-miR-155-5p
- mmu-miR-760-5p
- mmu-miR-296-3p
- mmu-miR-203-3p
- mmu-miR-706
- mmu-miR-653-5p
- mmu-miR-3102-3p
- mmu-miR-136-5p
- mmu-miR-1933-3p
- mmu-miR-466l-5p
- mmu-miR-345-3p
- mmu-miR-466k
- mmu-let-7b-5p
- mmu-miR-3074-2-3p
- mmu-miR-431-5p
- mmu-miR-384-5p
- mmu-miR-3108-5p
- mmu-miR-703
- mmu-miR-466q
- mmu-miR-337-3p
- mmu-miR-324-3p
- mmu-miR-124-3p
- mmu-miR-129-5p
- mmu-miR-669c-3p
- mmu-miR-133a-3p
- mmu-miR-30e-5p
- mmu-miR-466d-5p
- mmu-miR-467g
- mmu-miR-3101-5p
- mmu-miR-224-5p
- mmu-miR-3071-5p
- mmu-miR-181a-5p
- mmu-miR-362-3p
- mmu-miR-758-3p
- mmu-miR-1192
- mmu-miR-30b-5p
- mmu-miR-463-3p
- mmu-miR-223-3p
- mmu-miR-466a-3p
- mmu-miR-466i-5p
- mmu-miR-125b-1-3p
- mmu-miR-669e-5p
- mmu-miR-150-5p
- mmu-miR-30c-5p
- mmu-miR-669e-3p
- mmu-miR-340-5p
- mmu-let-7e-5p
